Organism: Homo sapiens
Source: Alliance of Genome Resources disease annotations
Evidence codes: IEP expression pattern

Associated genes (2):
- CCL26 (C-C motif chemokine ligand 26): marker, IEP PMID:25234644
- IL5 (interleukin 5): marker, IEP PMID:8608886

Disease: eosinophilic gastroenteritis
Identifier: DOID:4031
Synonyms: Eosinophilic enteritis; Eosinophilic Enteropathy; Eosinophilic gastroenteropathy
Parent terms: is a gastroenteritis; is a gastritis; is a Eosinophilia; is a Enteritis
